Organism: Homo sapiens
Source: ChEA3 tissue library, upper GI
Content: genes co-expressed with the factor in samples of this tissue

Co-expressed genes (300):
COL17A1 KCNJ5-AS1 ISG15 PAX7 PADI3 MROH6 CAPN1 PSPHP1 WNT3A PFN1 RP11-262H14.5 BNC1 GJA3 MTA2 ANXA8 TLX1 KRT74 PKM SCD GEMIN8P4 HMX1 KRT9 FOXM1 GNGT1 EGFR
ABHD17AP4 SSTR5 VAX2 HOXD11 ULBP3 RP11-989E6.13 HOXD9 EN1 SLC9A3P2 ITCH HOXC13 ALX4 NEK2P4 CDH3 EIF4H C1QL4 SLC25A5P5 CDC25B UCN2 RP11-61N20.3 SUMF2 KLK14 CDC42SE1 RANGAP1 TIGD3
RP5-961K14.1 GARS1 FAM53A PPIAP9 KRT5 ESPNL HDGF POTEF INHA XRCC6P2 RP11-146E13.5 RP11-5P18.10 TSSK6 ALG1L6P MTX1LP WNT7B SET DUSP5P1 YWHAZP2 RHOD FASN LHX3 TEX19 KLK6 DEFB126
HOXD13 RP11-434D2.11 HOXC10 MYBL2 CRYBB2 GAPDHP65 HOXD12 SERPINB5 YBX1 EMX1 AL021546.6 HOXC9 ESPL1 SH2D2A AC005336.4 OAS3 EIF5A KCNH4 ZNF890P XRCC6 COL6A4P1 OR7C2 SAPCD2 EEF1A1P16 G6PD
GOT2 FERMT1 RP11-540B6.2 ITGA6 YWHAG IQCJ-SCHIP1 LMNA PSAT1 ZNF572 CCDC187 CCT5 RP4-641G12.4 YBX1P2 SRP9P1 FSCN1 ATP1A1 AHCY PSPH PLS3 LHX1 AC018641.7 MYOF MTSS2 LMNB1 GPC1
GABRD BTBD16 CHCHD2 HNRNPA1P26 CCT6A POLD2P1 HSPE1P3 CCT3 FOXN1 SACK1H LY6E RP11-571M6.15 PRPS1P2 IRAK1 WNT10A MT-CO2 GTF2IP5 SLC3A2 ARTN PLK1 CS SLC7A5 NUP188 RHEBL1 PRNP
RANP1 HMGA1P8 GAPDH RP11-603B24.2 FAM201B SLC7A8 CHCHD2P8 GART BNIP3P11 RP11-500M8.7 GAPDHP38 ALPP HNRNPA3P12 TP63 TPM3 FIBCD1 SOX15 ZC3HAV1 RPSAP76 SSU72L5 RP3-323B6.1 XPOT KLRG2 ANXA2P1 TPX2
RPN2 PAK6 CEP55 STIP1 AJUBA PGAM1 RP11-651P23.4 MCM7 PDIA3 NUP210 RPSAP3 HNRNPA1P59 RPL9P29 ITGB4 OXCT2 GAPDHP69 CSE1L SSU72L2 ACTL8 KLK9 PKDREJ TSSK5P NCAPD2 RP11-565P22.6 UGT1A3
RP11-244F12.1 KRT8P14 SF3B3 SNRPB ST13P4 IRX4 TUBB4B SNRPFP1 ITIH6 CCT5P2 HSPD1 B4GALT5 SLC25A5 VOPP1 H2BW1 RPS6KA4 POM121 ANLN KRT8P49 NUTM2F NONO VAV2 RCC2 TAGLN2 IRX2-DT
EIF3C MT-ND5 IGFL1P1 VSTM5 KPNA2 EIF4G1 HSPA4 TPI1P2 NECAB2 RFWD3 TKT PYGL AC090945.1 SLC1A5 RP11-630I5.1 KPNB1 NOLC1 LAMA5 RP11-439L8.2 DARS2 HTR6 MT-CO1 UBQLN4P1 TVP23C-CDRT4 ATOH7
LGALS3BP ATP5F1B PSME2P2 POLR2A EEF1A1P26 TBL1Y ARF3 ADGRG1 SHMT2 SETP14 CTD-3074O7.11 ALYREF RPL7AP58 ZNF488 PDLIM1 HNRNPA1P8 FKBP1A PABPC1 NACC1 UNC13D EIF3B KRT8P13 GAPDHP58 YWHAZ CUZD1
RP11-447H19.1 TPD52L2 MCM4 CTD-2033A16.2 ELF4 CCDC71 HSPE1-MOB4 PCNPP1 MSN ALDOA RP11-274B21.4 RP11-343C2.11 KRT8P48 RP11-108O10.8 MYO10 SPMAP2 ACTBP1 DDX3Y CD109 ENO1 LDHA AEN HNRNPA3P10 SCDP1 GJB3

Transcription factor: TFAP2C (transcription factor AP-2 gamma)
